palmoplantar keratoderma-deafness syndrome
Xenopus tropicalis, Alliance of Genome Resources disease annotations

A syndrome characterized by sensorineural hearing loss and progressive hyperkeratosis of the palms and soles that has material basis in heterozygous mutation in the GJB2 gene on chromosome 13q12.11.

Identifier: DOID:0111505
Synonyms: diffuse palmoplantar keratoderma with deafness; focal palmoplantar keratoderma with sensorineural deafness; hereditary palmoplantar keratoderma with deafness; Palmoplantar Hyperkeratosis-Deafness Syndrome; Palmoplantar Hyperkeratosis-Hearing Loss Syndrome; palmoplantar keratoderma and sensorineural deafness
Parent terms: is a autosomal dominant disease; is a sensorineural hearing loss; is a syndrome; is a palmoplantar keratosis
Evidence codes: IEA electronic annotation

Associated genes (1):
- gjb2 (gap junction protein beta 2): implicated via orthology, IEA based on GJB2 (Hsa)
